ZNF778 (zinc finger protein 778)
Homo sapiens, ChIP-Atlas target genes

Method: ChIP-seq peaks within 1 kb of the transcription start site, averaged over public experiments; at most 1,000 genes are listed

Genes ranked by mean peak score (843):
NPAS4, XKR7, IQSEC3, ZNF3, MTRNR2L2, CELSR3, L1CAM, HTR5A, GLRA1, INSM2, RAB37, MTRNR2L8, FBXL12, CPLX2, RANBP3, RPP40, SMU1, SNAP25, CHGB, BARHL1, MAGIX, EPHA10, SST, BLOC1S6, HPCA,
HSP90AA1, LHFPL5, MAPK8IP2, RAB30, NPPB, ABCC6, LEMD3, PDCD2L, PTPRN, SLC7A6OS, PRMT7, MMP24, KDM3A, ODC1, UNC80, HES3, DTD2, VGF, PMS2, AIMP2, PMVK, RTN4, AATF, SLC39A3, MTMR2,
PCNA, SLC12A5, RBM28, TMEM181, DNAJC6, VWC2L, ANKRD36, KATNA1, PDHX, APIP, TIGD1, EIF4E2, HM13, EVI5, GRM1, USP40, CMPK1, STMN3, IKZF3, SNRPB2, CHGA, SLC25A21, SERPINE1, EPM2A, PIK3R3,
HDAC4, CDIP1, STX16, CCDC92B, TBC1D13, RMND5A, POLR2J3, HMGA1, HEMK2, H4C12, DHRS4, RPL36, SAYSD1, MAP3K3, CMTR2, CEP295, SPOP, RFC1, CYB5R4, PRKDC, MCM4, WDR74, CDCA7, GCFC2, SPMIP6,
TRIM44, SCFD1, EPRS1, HECTD1, E2F6, ZFYVE27, LOC101927572, ALKBH6, ANKRD36C, NANP, NBPF1, MED31, C17orf100, UQCC5, DHDDS, MED23, RSPH3, UBE2Q1, MTX2, LOC112694756, RPL37A, CASC3, SCD, CNTRL, C5,
ZNF219, SPAG4, EBAG9, OGDHL, ANK1, UTP11, STX18, G2E3, COG7, CNPY3, ACSL3, CYP20A1, CDC27, MTF2, POLE4, ARL6IP1, HBQ1, RPL31, RNF130, RBL1, PCK2, NRL, PAQR4, VPS16, UBR2,
PCED1A, FAM227B, DTWD1, CCDC43, FANCL, CPPED1, TM9SF1, PHF20, IPO4, GTF3C3, GOSR1, PRKAR1A, YTHDF1, TUBA1B, EAPP, COG6, RABGGTA, HEXA, MOB4, SNRNP25, POLR3K, ZNF292, RPTOR, CENPA, KCTD13,
AARS2, LRP6, PALB2, FAM177A1, DCTN5, CIMIP6, MAPK8, TMEM186, PMM2, MIA2, BBS9, EIF5B, STAT3, SCGN, NDUFA6, CHRNB2, TINF2, SLC35F5, COA7, TRIP4, CKLF-CMTM1, CKLF, NUBP1, GPR78, ARL13B,
CDC16, GMCL1, FUS, E2F3, BRMS1L, HNRNPC, RAD50, L3HYPDH, JKAMP, CHRM4, LDHA, CCNL1, NPRL2, CYB561D2, MFF, MARCHF7, HAUS4, TRPC4AP, NXF1, CBX1, C16orf46, ZC3H6, TMEM242, NSUN5, NGDN,
DHRS4L1, DDX19A, CWC25, PNN, EIF3CL, EIF3C, DUS2, DDX28, WDR36, ETF1, AIP, RBBP9, CFDP1, HDAC2, CPQ, SRSF1, SLC25A10, RBM12, CPNE1, PEX3, ADAT2, TRIM67, MBIP, AKAP11, ABCB6,
PSMD14, ORC4, MBD5, FKBP9, H4C11, PPP1R3C, MRPL21, IGHMBP2, TMEM18, SNRPB, KRI1, HSD17B7, CCDC88A, TXNDC15, LTV1, PTPRS, CFL2, CCNC, ABCA3, ZCCHC3, SURF6, MSH5, ZNF337, GRN, WTAP,
UGGT1, SOD2, MRPL19, LATS1, ASNSD1, ASDURF, TTPAL, AMACR, AP3B2, TOLLIP, TEX14, TACO1, RAD51C, COX5B, AK2, NAGK, RPS15A, RBM18, MRS2, MRRF, UBN2, RPH3A, PHOSPHO2, LUC7L, CFAP210,
NOL7, TM9SF4, PARL, POGK, MAP2K2, NHLRC1, ACSL6, TEFM, PGBD5, PDE1C, OPRM1, NUDCD2, NR1D1, HS3ST2, HNRNPAB, HMMR, ESYT3, DHRS4L2, DDX1, CACNB3, PGRMC2, KANK1, FRA10AC1, SRSF6, SIRT4,
ZSCAN26, TMEM169, PECR, MRPS35, KCNK12, EPB41L4B, ZFP1, GOPC, MRPL39, HEATR5A, SCAPER, EDEM2, DCP1A, CNPY2, SRSF2, MRPL17, MFSD11, NDUFS3, KBTBD4, PRMT2, DDX11, C14orf119, ACIN1, THNSL1, PKM,
MNAT1, IRF9, CISD1, ATP5F1E, USP14, TMEM115, LMCD1, AKAP10, ABHD12, THOC3, SKP1, NOP14, GRK4, CDK5RAP1, USP4, STAM2, ROMO1, NFS1, AMZ2, STK25, H1-4, EFCAB13, WASHC2C, VPS29, SRXN1,
RNF146, RBM25, RAD9B, NDUFS7, NDUFAB1, FANCF, DCPS, RNASEH1, CITED2, ZC3H7A, SPAG16, MTHFD1, H4C15, H4C14, SPNS1, SLC1A5, RPL10A, PRMT5, PNPT1, MARCHF4, GTF2H2C_2, GTF2H2C, TSLIG3B, TOB2, TBC1D19,
TAMM41, RAE1, POLR3E, LCLAT1, SNRPD1, SMAD2, PRORP, PPP2R3C, C1GALT1C1L, SVOP, RBM45, PSMD3, NUP62, IL4I1, GINS1, ATF5, ARMH3, TMEM248, PET117, NOB1, MTIF2, KAT14, GDAP1, DNAH14, AURKB,
UBB, TMA16, STRN3, EEF1AKMT1, CCDC90B, CCDC107, AP4S1, AHI1, RPP21, PREPL, MYBL1, LENG8, CAMKMT, APMAP, WFDC3, TOMM22, TMEM268, RRN3, MANBAL, LRCH3, DNTTIP1, CRBN, AKTIP, THTPA, SLC35A3,
RABIF, CSE1L, WDR35, UBOX5, SPRYD4, NPM1, MRPL53, INTS12, GSTCD, FASTKD5, DDX19B, RLIG1, TMEM230, STIP1, SNRNP200, POLR1B, PIGF, MRPL3, CRIPT, AGA, REXO5, PAXBP1, ERI2, CSTF1, COA6,
AKAP19, AURKA, SAR1B, MRPL58, GARS1, ERAL1, EEF1AKMT4-ECE2, EEF1AKMT4, ALG3, TCFL5, PSMB1, HNRNPA2B1, FAM133B, EIF2S2, CBX3, PEX39, BAG2, KCNB1, KAT7, GZF1, EPB41L5, CALM2, UQCC2, TMEM14A, RBM14-RBM4,
RBM14, GPN1, GID8, EIF3B, DIDO1, COPS7A, CCDC121, ZNFX1, VRK2, TRMO, TMBIM6, TAB1, SMIM26, SELENOT, RNPS1, RBBP6, PRDX1, PGGT1B, FGFBP3, CEP192, CCT2, ATP5MC3, NEURL2, HMGCL, H3-3B,
H2AX, EXD1, CTSA, IFT38, CHP1, CDC5L, ZNF846, SLC35H1, NSFL1C, MRPL1, ANKRD36B, PSMA6, NR1H3, MRPL52, MOB1A, KLHL12, CHEK1, ACP2, TXNDC9, TRDMT1, SYVN1, SRP19, SMC6, SDR39U1, SDHAF3,
SCAND1, RINT1, IVD, GEN1, GEMIN2, COMMD1, CCT4, ALDH3A2, RTRAF, PGM2, PCID2, NDUFB1, IDH3B, ICE2, DONSON, CUL4A, CPSF2, BMS1, YARS1, TRMT6, SEC22B, S100PBP, PDRG1, MCM8, CTSL,
ATXN2L, ARHGAP19, ZNF23, TMEM106C, TDG, SRP68, MSH2, AHCY, ABCF1, TSEN54, TMEM177, TIMM21, SNX17, SETD6, SEM1, PCNX4, RMP64, MOCS3, FBXO15, F10, EIF2B4, DPM1, CASKIN2, C10orf88, BLCAP,
USP37, TAF7, SRSF10, RNF6, CNOT9, CDK5RAP3, TAF8, SLC3A2, PTGES3, PSMB5, OXA1L, JPT1, DNTTIP2, ZBTB45, VTA1, USP47, TGOLN2, SMC3, SFT2D3, NMBR, H4C3, CHIC2, ANKRD46, AGPS, ZNF180,
TUBG2, TERF1, SNF8, PROC, MRPL44, MC1R, KCTD2, FDXR, DCAF11, CCDC66, ATP5PD, ARMC2, SERF1B, SERF1A, RPS15, PLEKHM3, NGRN, LUC7L3, DARS1, COPS8, COA3, CNTD1, CCDC138, TMEM267, SEC13,
RGPD8, RGPD5, PEDS1-UBE2V1, PEDS1, NOC3L, MTR, EIF3A, EIF2D, USP36, PHIP, LSM2, INTS2, GNL2, FER, DEPDC1B, CYP27A1, CHD1, HAPSTR1, ZNF606, TCAIM, SIRT1, PRPF4, NABP1, ITPRID2, TIMCC,
FAM120B, DSN1, CDC26, BBS5, ZNF773, UBE2I, TOMM5, SMG8, SF3A3, RPS14, MRPL4, GOT2, TSLIG3A, ESCO1, EIF1, XTBD1, ZNF451, ZCCHC7, USPL1, UFC1, HMGB1, GTF2B, TTC4, SRSF3, RPL21,
PAF1, COCH, PIGC, PFDN5, NCOA3, KCTD14, GDF5, CEP250, BORCS7, ANKEF1, SMN2, SMN1, MIPOL1, KIN, GTF3C6, CEP120, ATP5F1C, ATP23, AP1AR, ANKAR, ZNF343, SUMF1, SERINC3, SEC24A, RPS16,
PSMF1, POLM, NUCLEOLIN, GOSR2, C2orf42, USP42, RIOK1, POLR3F, MOGS, GHDC, DZANK1, CAGE1, CACYBP, UCP2, TVP23C, THUMPD3, SAP30BP, RECQL5, PWP1, NUP153, IMPDH2, API5, IFT70A, PSMG4, POLR3B,
ATIC, ZNF14, TSPYL1, RMDN2, ORC2, DSE, DNAJC10, ARHGEF7, UFSP1, THUMPD2, STXBP3, PRPF3, NDUFAF1, ECHDC1, ARL4D, WDR89, STT3B, PHF3, IFNAR1, ZNF628, RPS6, RALGAPA1, FYCO1, CSNK2A1, BIRC5,
ATXN7L2, AASDH, ZSCAN12, TUBD1, SDCBP, RPS6KB1, PPAN-P2RY11, PPAN, POLG2, POLD2, NUP58, IFT81, HSPE1-MOB4, HSPE1, HSPD1, EEF1AKMT2, VEZT, TMEM263, NME1-NME2, NME1, FGD6, CDKN2AIP, ATP5F1B, YAE1, SMCHD1,
EXOC2, ETFA, CDC73, UBFD1, THAP5, SF3B5, MRPS21, IMP4, HERPUD1, EARS2, DNAJB9, CRLS1, COMMD8, VMA22, NT5DC1, KDM8, CYB561D1, BBS1, ARMC8, PRDX2, H3C3, ATR, ADGRG6, BTF3, PPIL1,
MTHFS, DDX50, ZNF546, SP3, PPIH, UHMK1, TTC32, NCDN, NAA20, KIAA0319L, TRMU, MTHFD2, COX10, CAMLG, LGALS3BP, FERMT1, UNC13B, ZNF589
